# 2-IODOACETAMIDE

Organism: Homo sapiens
Source: Harmonizome dataset DGIdb Drug Targets 2026
Set type: drug
Association: protein-drug associations by data aggregation and curation
Measurement: association by data aggregation

Genes (14):
GLA, USP2, THPO, RGS4, MPHOSPH8, KAT2A, ALOX15, KDM4E, ALDH1A1, HSD17B10, TP53, VDR, EHMT2, CYP3A4

Link: https://dgidb.org/results?searchType=drug&searchTerms=2-IODOACETAMIDE
